regulation of macrophage activation
Gallus gallus, Gene Ontology annotations

Any process that modulates the frequency or rate of macrophage activation.

Identifier: GO:0043030
Synonyms: regulation of macrophage polarization
Parent terms: is a regulation of leukocyte activation
Regulates: regulates macrophage activation
Child terms with annotated genes: negative regulation of macrophage activation (10); positive regulation of macrophage activation (12); regulation of microglial cell activation (6)
Aspect: biological process
Evidence codes: IBA biological aspect of ancestor; IEA electronic annotation

Genes annotated directly (3):
- MFHAS1 (malignant fibrous histiocytoma amplified sequence 1): involved in, IEA
- PLA2G10 (phospholipase A2 group X): involved in, IEA
- SHPK (sedoheptulokinase): involved in, IBA; IEA

Further genes annotated to more specific terms (21):
NR1D1, HSPD1, NR1H3, CEBPA, TNIP2, THBS1, PLA2G4A, LOC770026, LRFN5, CHST4, CD200, TLR4, CD200L, TTBK1, A0A8V0YZH6, CST7, FAM76B, STAP1, SYT11, IL33R, TREM2
